GO term: attachment of GPI anchor to protein
Species: Gallus gallus
Database: Gene Ontology annotations
Description: A transamidation reaction that results in the cleavage of the polypeptide chain and the concomitant transfer of the GPI anchor to the newly formed carboxy-terminal amino acid of the anchored protein. The cleaved C-terminal contains the C-terminal GPI signal sequence of the newly synthesized polypeptide chain.
Identifier: GO:0016255
Parent terms: is a protein maturation; part of GPI anchored protein biosynthesis
Aspect: biological process
Evidence codes: IBA biological aspect of ancestor; IEA electronic annotation

Genes annotated directly (4):
- PIGS (phosphatidylinositol glycan anchor biosynthesis class S): involved in, IEA; IBA
- PIGT (phosphatidylinositol glycan anchor biosynthesis class T): involved in, IEA; IBA
- PIGK (phosphatidylinositol glycan anchor biosynthesis class K): involved in, IEA
- PIGU (phosphatidylinositol glycan anchor biosynthesis class U): involved in, IEA; IBA
